# abl

Organism: Homo sapiens
Source: Harmonizome dataset Phosphosite Textmining Biological Term Annotations
Set type: biological term
Association: protein-biological term associations by occurrence of biological term in abstracts of publications describing phosphosite on protein
Measurement: association by text-mining

Genes (69):
MYC, CBL, FES, SORBS1, JUN, WASF3, RIN1, PXN, VAV1, CTTN, CTNNB1, RB1, MAPK3, SIVA1, MAPK1, TNK2, LGALS3, MYLK, ADAM15, VASP, PDGFRB, SORBS3, CAV1, MAPK15, PTK2,
AKT1, PLSCR1, ABL2, PRKCI, PRKCD, MAPT, APP, CDK5, TRIM28, PIK3R1, EVL, BTK, RET, ABI1, ABL1, CRK, PRKD1, JAK2, BCAR1, PRKCZ, CAT, BCR, NFKBIB, STAT5A, PIK3AP1,
ADAM12, ZAP70, SPTLC1, FYN, PTPN11, SRC, WASL, CRKL, CDV3, RAPH1, CDKN1B, WASF2, CDK1, CAMK2A, EGFR, ENAH, ROBO1, NCOA3, EMD
